Organism: Schizosaccharomyces pombe
Source: Gene Ontology annotations
Aspect: cellular component
Evidence codes: IDA direct assay

Genes annotated directly (7):
- dli1 (meiotic dynein intermediate light chain Dli1/Dil1): is active in, IDA PMID:25736293
- mal3 (microtubule-binding protein Mal3): located in, IDA PMID:18059460
- ssm4 (dynactin microtubule-binding subunit, p150-Glued Ssm4): is active in, IDA PMID:15509865; IDA (existence overlaps meiotic prophase I) PMID:15509865; IDA PMID:25736293
- tea1 (cell end marker Tea1): located in, IDA PMID:15809031
- tea2: is active in, IDA (existence overlaps mitotic interphase) PMID:12894167 | located in, IDA PMID:18059460
- tea4 (tip elongation aberrant protein Tea4): located in, IDA PMID:15809031
- tip1 (CLIP170 family protein Tip1): located in, IDA PMID:18059460

Complexes and other annotated entities (2):
- Tea1-Tea4 signaling complex: located in, IDA PMID:15809031
- Tea2 microtubule plus-end tracking complex: located in, IDA PMID:18059460

GO term: cortical microtubule plus-end
The plus-end of a cortical microtubule.
Identifier: GO:1903754
Synonyms: cortical microtubule plus end
Parent terms: is a cytoplasmic microtubule plus-end; part of cortical microtubule
